Organism: Rattus norvegicus
Source: Rat Genome Database disease ontology annotations
Evidence codes: ISO sequence orthology

Genes annotated directly (1):
- Arsg (arylsulfatase G): ISO from OMIM; ISO from ClinVar PMID:25741868

Disease: Usher Syndrome Type 4
This disease is an atypical form of Usher syndrome. It is an autosomal recessive disorder characterized by late onset of retinitis pigmentosa and usually late-onset of progressive sensorineural hearing loss without vestibular involvement.
Identifier: DOID:9005209
Synonyms: ARSG-RELATED CONDITION; ARSG-RELATED DISORDERS; USH4; Usher syndrome type IV
Parent terms: is a Usher syndrome
